Organism: Homo sapiens
Source: miEAA, GO Annotations indirect mature

microRNAs (778):
hsa-let-7a-3p, hsa-let-7a-5p, hsa-let-7b-3p, hsa-let-7b-5p, hsa-let-7c-5p, hsa-let-7d-5p, hsa-let-7e-5p, hsa-let-7f-1-3p, hsa-let-7f-2-3p, hsa-let-7f-5p, hsa-let-7g-5p, hsa-let-7i-3p, hsa-let-7i-5p, hsa-miR-1-3p, hsa-miR-100-5p, hsa-miR-101-3p, hsa-miR-103a-3p, hsa-miR-105-5p, hsa-miR-106a-3p, hsa-miR-106a-5p, hsa-miR-106b-3p, hsa-miR-106b-5p, hsa-miR-107, hsa-miR-10a-5p, hsa-miR-10b-3p,
hsa-miR-10b-5p, hsa-miR-1178-5p, hsa-miR-1182, hsa-miR-1185-1-3p, hsa-miR-1185-2-3p, hsa-miR-1185-5p, hsa-miR-1197, hsa-miR-1207-5p, hsa-miR-122-3p, hsa-miR-1224-3p, hsa-miR-1226-3p, hsa-miR-1229-3p, hsa-miR-122b-5p, hsa-miR-1233-5p, hsa-miR-1236-3p, hsa-miR-1237-5p, hsa-miR-1238-3p, hsa-miR-124-3p, hsa-miR-1248, hsa-miR-1250-3p, hsa-miR-1252-3p, hsa-miR-1256, hsa-miR-125a-5p, hsa-miR-125b-5p, hsa-miR-1260b,
hsa-miR-1265, hsa-miR-1267, hsa-miR-1273h-5p, hsa-miR-1275, hsa-miR-128-3p, hsa-miR-1287-5p, hsa-miR-1288-3p, hsa-miR-1288-5p, hsa-miR-129-5p, hsa-miR-1293, hsa-miR-1296-5p, hsa-miR-1301-3p, hsa-miR-1303, hsa-miR-1304-5p, hsa-miR-130a-3p, hsa-miR-130a-5p, hsa-miR-130b-3p, hsa-miR-130b-5p, hsa-miR-132-3p, hsa-miR-1322, hsa-miR-133a-3p, hsa-miR-1343-5p, hsa-miR-135a-5p, hsa-miR-135b-3p, hsa-miR-135b-5p,
hsa-miR-138-5p, hsa-miR-141-3p, hsa-miR-141-5p, hsa-miR-142-3p, hsa-miR-142-5p, hsa-miR-144-3p, hsa-miR-145-5p, hsa-miR-146a-5p, hsa-miR-146b-5p, hsa-miR-1470, hsa-miR-147a, hsa-miR-148a-3p, hsa-miR-148a-5p, hsa-miR-148b-3p, hsa-miR-149-3p, hsa-miR-150-5p, hsa-miR-152-3p, hsa-miR-153-3p, hsa-miR-153-5p, hsa-miR-1537-5p, hsa-miR-155-3p, hsa-miR-155-5p, hsa-miR-15a-5p, hsa-miR-15b-5p, hsa-miR-16-1-3p,
hsa-miR-16-2-3p, hsa-miR-16-5p, hsa-miR-17-3p, hsa-miR-17-5p, hsa-miR-181a-5p, hsa-miR-181b-5p, hsa-miR-181c-5p, hsa-miR-181d-5p, hsa-miR-182-5p, hsa-miR-1825, hsa-miR-1827, hsa-miR-183-5p, hsa-miR-185-3p, hsa-miR-186-3p, hsa-miR-186-5p, hsa-miR-187-5p, hsa-miR-18a-3p, hsa-miR-18a-5p, hsa-miR-1908-5p, hsa-miR-1909-3p, hsa-miR-1909-5p, hsa-miR-190a-5p, hsa-miR-190b-5p, hsa-miR-1910-3p, hsa-miR-1911-3p,
hsa-miR-192-5p, hsa-miR-193a-3p, hsa-miR-193a-5p, hsa-miR-193b-3p, hsa-miR-194-5p, hsa-miR-195-3p, hsa-miR-195-5p, hsa-miR-196a-5p, hsa-miR-196b-5p, hsa-miR-1972, hsa-miR-1976, hsa-miR-198, hsa-miR-19a-3p, hsa-miR-19b-3p, hsa-miR-200a-3p, hsa-miR-200a-5p, hsa-miR-200b-3p, hsa-miR-200c-3p, hsa-miR-200c-5p, hsa-miR-202-3p, hsa-miR-203a-3p, hsa-miR-203a-5p, hsa-miR-204-5p, hsa-miR-205-5p, hsa-miR-208a-3p,
hsa-miR-208b-3p, hsa-miR-20a-3p, hsa-miR-20a-5p, hsa-miR-20b-5p, hsa-miR-21-3p, hsa-miR-21-5p, hsa-miR-210-3p, hsa-miR-211-5p, hsa-miR-2115-5p, hsa-miR-2116-3p, hsa-miR-212-3p, hsa-miR-214-3p, hsa-miR-215-3p, hsa-miR-215-5p, hsa-miR-216a-3p, hsa-miR-216a-5p, hsa-miR-216b-3p, hsa-miR-217-5p, hsa-miR-218-5p, hsa-miR-219b-5p, hsa-miR-22-3p, hsa-miR-221-3p, hsa-miR-221-5p, hsa-miR-222-3p, hsa-miR-223-3p,
hsa-miR-223-5p, hsa-miR-2276-3p, hsa-miR-2276-5p, hsa-miR-2277-3p, hsa-miR-2355-5p, hsa-miR-23a-3p, hsa-miR-23b-3p, hsa-miR-24-3p, hsa-miR-2467-3p, hsa-miR-2467-5p, hsa-miR-25-3p, hsa-miR-25-5p, hsa-miR-2681-5p, hsa-miR-26a-1-3p, hsa-miR-26a-2-3p, hsa-miR-26a-5p, hsa-miR-26b-5p, hsa-miR-27a-3p, hsa-miR-27b-3p, hsa-miR-28-5p, hsa-miR-296-3p, hsa-miR-296-5p, hsa-miR-298, hsa-miR-299-5p, hsa-miR-29a-3p,
hsa-miR-29a-5p, hsa-miR-29b-3p, hsa-miR-29c-3p, hsa-miR-301a-3p, hsa-miR-301a-5p, hsa-miR-301b-3p, hsa-miR-302a-3p, hsa-miR-302b-3p, hsa-miR-302b-5p, hsa-miR-302c-3p, hsa-miR-302d-3p, hsa-miR-302d-5p, hsa-miR-302e, hsa-miR-302f, hsa-miR-30a-3p, hsa-miR-30b-3p, hsa-miR-30c-1-3p, hsa-miR-30c-2-3p, hsa-miR-30d-3p, hsa-miR-30e-3p, hsa-miR-31-5p, hsa-miR-3120-3p, hsa-miR-3124-3p, hsa-miR-3139, hsa-miR-3140-3p,
hsa-miR-3141, hsa-miR-3144-3p, hsa-miR-3147, hsa-miR-3148, hsa-miR-3150a-3p, hsa-miR-3150b-3p, hsa-miR-3153, hsa-miR-3160-3p, hsa-miR-3169, hsa-miR-3170, hsa-miR-3175, hsa-miR-3180, hsa-miR-3180-3p, hsa-miR-3182, hsa-miR-3183, hsa-miR-3188, hsa-miR-3196, hsa-miR-32-5p, hsa-miR-3201, hsa-miR-3202, hsa-miR-320a-3p, hsa-miR-323a-3p, hsa-miR-323a-5p, hsa-miR-324-3p, hsa-miR-324-5p,
hsa-miR-328-5p, hsa-miR-329-3p, hsa-miR-329-5p, hsa-miR-331-5p, hsa-miR-335-3p, hsa-miR-335-5p, hsa-miR-33a-3p, hsa-miR-33b-3p, hsa-miR-340-5p, hsa-miR-345-5p, hsa-miR-34a-3p, hsa-miR-34a-5p, hsa-miR-34c-5p, hsa-miR-3605-3p, hsa-miR-3605-5p, hsa-miR-3606-3p, hsa-miR-3612, hsa-miR-3613-3p, hsa-miR-3614-3p, hsa-miR-3616-3p, hsa-miR-3617-5p, hsa-miR-362-3p, hsa-miR-363-3p, hsa-miR-3646, hsa-miR-3652,
hsa-miR-3658, hsa-miR-3659, hsa-miR-365a-3p, hsa-miR-365b-3p, hsa-miR-3662, hsa-miR-3663-3p, hsa-miR-3665, hsa-miR-3667-5p, hsa-miR-3668, hsa-miR-367-5p, hsa-miR-3671, hsa-miR-3672, hsa-miR-3678-3p, hsa-miR-3679-5p, hsa-miR-3681-3p, hsa-miR-3686, hsa-miR-3689a-3p, hsa-miR-3689b-3p, hsa-miR-3689c, hsa-miR-3689d, hsa-miR-3691-3p, hsa-miR-370-3p, hsa-miR-370-5p, hsa-miR-3714, hsa-miR-371b-5p,
hsa-miR-372-3p, hsa-miR-373-3p, hsa-miR-373-5p, hsa-miR-376a-5p, hsa-miR-377-3p, hsa-miR-382-5p, hsa-miR-3910, hsa-miR-3912-5p, hsa-miR-3927-3p, hsa-miR-3927-5p, hsa-miR-3929, hsa-miR-3937, hsa-miR-3975, hsa-miR-3978, hsa-miR-409-3p, hsa-miR-411-5p, hsa-miR-423-3p, hsa-miR-423-5p, hsa-miR-425-5p, hsa-miR-4254, hsa-miR-4255, hsa-miR-4257, hsa-miR-4259, hsa-miR-4260, hsa-miR-4265,
hsa-miR-4267, hsa-miR-4268, hsa-miR-4272, hsa-miR-4276, hsa-miR-4278, hsa-miR-4279, hsa-miR-4281, hsa-miR-4282, hsa-miR-4287, hsa-miR-4289, hsa-miR-429, hsa-miR-4290, hsa-miR-4291, hsa-miR-4295, hsa-miR-4296, hsa-miR-4297, hsa-miR-4310, hsa-miR-4322, hsa-miR-4325, hsa-miR-4328, hsa-miR-4329, hsa-miR-4418, hsa-miR-4428, hsa-miR-4430, hsa-miR-4434,
hsa-miR-4436a, hsa-miR-4436b-3p, hsa-miR-4437, hsa-miR-4443, hsa-miR-4447, hsa-miR-4450, hsa-miR-4455, hsa-miR-4458, hsa-miR-4463, hsa-miR-4464, hsa-miR-4468, hsa-miR-4469, hsa-miR-4472, hsa-miR-4478, hsa-miR-448, hsa-miR-4483, hsa-miR-4487, hsa-miR-4488, hsa-miR-4492, hsa-miR-4498, hsa-miR-449a, hsa-miR-449b-3p, hsa-miR-449b-5p, hsa-miR-449c-3p, hsa-miR-4500,
hsa-miR-4504, hsa-miR-4505, hsa-miR-450a-2-3p, hsa-miR-4516, hsa-miR-452-5p, hsa-miR-4520-2-3p, hsa-miR-4520-3p, hsa-miR-4525, hsa-miR-4527, hsa-miR-4529-3p, hsa-miR-4531, hsa-miR-4533, hsa-miR-4537, hsa-miR-455-3p, hsa-miR-455-5p, hsa-miR-4632-5p, hsa-miR-4633-3p, hsa-miR-4643, hsa-miR-4645-3p, hsa-miR-4645-5p, hsa-miR-4648, hsa-miR-4650-3p, hsa-miR-4651, hsa-miR-4652-3p, hsa-miR-4652-5p,
hsa-miR-4653-3p, hsa-miR-4654, hsa-miR-4658, hsa-miR-4659a-3p, hsa-miR-4659b-3p, hsa-miR-4660, hsa-miR-4665-5p, hsa-miR-4667-3p, hsa-miR-4667-5p, hsa-miR-4668-5p, hsa-miR-4672, hsa-miR-4673, hsa-miR-4674, hsa-miR-4676-3p, hsa-miR-4678, hsa-miR-4681, hsa-miR-4682, hsa-miR-4684-3p, hsa-miR-4685-3p, hsa-miR-4689, hsa-miR-4690-3p, hsa-miR-4691-5p, hsa-miR-4693-3p, hsa-miR-4697-3p, hsa-miR-4697-5p,
hsa-miR-4700-3p, hsa-miR-4700-5p, hsa-miR-4708-3p, hsa-miR-4709-5p, hsa-miR-4713-5p, hsa-miR-4717-3p, hsa-miR-4718, hsa-miR-4719, hsa-miR-4720-3p, hsa-miR-4721, hsa-miR-4722-3p, hsa-miR-4723-3p, hsa-miR-4723-5p, hsa-miR-4724-5p, hsa-miR-4728-5p, hsa-miR-4729, hsa-miR-4731-5p, hsa-miR-4732-5p, hsa-miR-4742-5p, hsa-miR-4743-3p, hsa-miR-4747-5p, hsa-miR-4748, hsa-miR-4753-3p, hsa-miR-4755-5p, hsa-miR-4763-3p,
hsa-miR-4768-5p, hsa-miR-4769-5p, hsa-miR-4773, hsa-miR-4778-3p, hsa-miR-4778-5p, hsa-miR-4779, hsa-miR-4784, hsa-miR-4789-5p, hsa-miR-4791, hsa-miR-4804-3p, hsa-miR-484, hsa-miR-485-5p, hsa-miR-486-3p, hsa-miR-486-5p, hsa-miR-492, hsa-miR-493-5p, hsa-miR-494-3p, hsa-miR-494-5p, hsa-miR-495-3p, hsa-miR-4999-5p, hsa-miR-499a-5p, hsa-miR-5000-3p, hsa-miR-5000-5p, hsa-miR-5001-5p, hsa-miR-5006-3p,
hsa-miR-5008-5p, hsa-miR-5010-3p, hsa-miR-5010-5p, hsa-miR-503-5p, hsa-miR-5047, hsa-miR-505-5p, hsa-miR-506-3p, hsa-miR-506-5p, hsa-miR-5088-3p, hsa-miR-509-3-5p, hsa-miR-509-5p, hsa-miR-5093, hsa-miR-510-3p, hsa-miR-512-5p, hsa-miR-513a-3p, hsa-miR-513a-5p, hsa-miR-513c-3p, hsa-miR-515-3p, hsa-miR-516a-3p, hsa-miR-516b-3p, hsa-miR-5189-3p, hsa-miR-518c-3p, hsa-miR-5191, hsa-miR-5192, hsa-miR-5196-5p,
hsa-miR-519a-3p, hsa-miR-519b-3p, hsa-miR-519c-3p, hsa-miR-519d-3p, hsa-miR-519e-3p, hsa-miR-520a-3p, hsa-miR-520b-3p, hsa-miR-520c-3p, hsa-miR-520d-3p, hsa-miR-520d-5p, hsa-miR-520e-3p, hsa-miR-520f-3p, hsa-miR-520h, hsa-miR-524-5p, hsa-miR-532-3p, hsa-miR-542-3p, hsa-miR-543, hsa-miR-544b, hsa-miR-545-5p, hsa-miR-548ac, hsa-miR-548ae-3p, hsa-miR-548ag, hsa-miR-548ah-3p, hsa-miR-548ai, hsa-miR-548aj-3p,
hsa-miR-548am-3p, hsa-miR-548aq-3p, hsa-miR-548as-3p, hsa-miR-548av-3p, hsa-miR-548ba, hsa-miR-548bb-3p, hsa-miR-548d-3p, hsa-miR-548e-3p, hsa-miR-548h-3p, hsa-miR-548j-3p, hsa-miR-548m, hsa-miR-548v, hsa-miR-548x-3p, hsa-miR-548z, hsa-miR-5571-5p, hsa-miR-5572, hsa-miR-558, hsa-miR-5581-3p, hsa-miR-5581-5p, hsa-miR-5584-5p, hsa-miR-5591-3p, hsa-miR-561-3p, hsa-miR-562, hsa-miR-567, hsa-miR-5680,
hsa-miR-5681a, hsa-miR-5685, hsa-miR-5688, hsa-miR-5694, hsa-miR-5696, hsa-miR-5697, hsa-miR-5698, hsa-miR-570-3p, hsa-miR-570-5p, hsa-miR-5701, hsa-miR-5703, hsa-miR-571, hsa-miR-572, hsa-miR-574-5p, hsa-miR-576-5p, hsa-miR-578, hsa-miR-5787, hsa-miR-579-3p, hsa-miR-581, hsa-miR-582-5p, hsa-miR-583, hsa-miR-589-3p, hsa-miR-590-3p, hsa-miR-593-5p, hsa-miR-603,
hsa-miR-607, hsa-miR-6074, hsa-miR-608, hsa-miR-6089, hsa-miR-6124, hsa-miR-6134, hsa-miR-615-3p, hsa-miR-615-5p, hsa-miR-616-5p, hsa-miR-619-3p, hsa-miR-623, hsa-miR-625-5p, hsa-miR-627-3p, hsa-miR-629-3p, hsa-miR-637, hsa-miR-638, hsa-miR-639, hsa-miR-641, hsa-miR-642a-3p, hsa-miR-642a-5p, hsa-miR-642b-3p, hsa-miR-645, hsa-miR-650, hsa-miR-6500-5p, hsa-miR-6501-3p,
hsa-miR-6503-5p, hsa-miR-6508-3p, hsa-miR-651-3p, hsa-miR-6511a-3p, hsa-miR-6511a-5p, hsa-miR-6511b-3p, hsa-miR-6512-5p, hsa-miR-6515-3p, hsa-miR-652-5p, hsa-miR-654-3p, hsa-miR-657, hsa-miR-660-5p, hsa-miR-663a, hsa-miR-664b-3p, hsa-miR-665, hsa-miR-6721-5p, hsa-miR-6722-3p, hsa-miR-6727-3p, hsa-miR-6731-5p, hsa-miR-6732-5p, hsa-miR-6733-5p, hsa-miR-6734-3p, hsa-miR-6735-5p, hsa-miR-6737-5p, hsa-miR-6739-5p,
hsa-miR-6740-5p, hsa-miR-6747-3p, hsa-miR-6749-3p, hsa-miR-6749-5p, hsa-miR-6751-5p, hsa-miR-6752-3p, hsa-miR-6752-5p, hsa-miR-6753-3p, hsa-miR-6753-5p, hsa-miR-6756-5p, hsa-miR-6759-5p, hsa-miR-6761-5p, hsa-miR-6763-5p, hsa-miR-6765-3p, hsa-miR-6765-5p, hsa-miR-6766-5p, hsa-miR-6768-5p, hsa-miR-6769b-3p, hsa-miR-6773-3p, hsa-miR-6778-5p, hsa-miR-6779-5p, hsa-miR-6780a-3p, hsa-miR-6780a-5p, hsa-miR-6783-5p, hsa-miR-6784-3p,
hsa-miR-6785-5p, hsa-miR-6787-5p, hsa-miR-6788-5p, hsa-miR-6789-5p, hsa-miR-6790-5p, hsa-miR-6792-3p, hsa-miR-6793-3p, hsa-miR-6795-5p, hsa-miR-6796-5p, hsa-miR-6798-3p, hsa-miR-6798-5p, hsa-miR-6799-5p, hsa-miR-6801-5p, hsa-miR-6802-5p, hsa-miR-6803-3p, hsa-miR-6803-5p, hsa-miR-6804-3p, hsa-miR-6805-5p, hsa-miR-6809-3p, hsa-miR-6812-5p, hsa-miR-6815-5p, hsa-miR-6816-5p, hsa-miR-6818-3p, hsa-miR-6818-5p, hsa-miR-6819-5p,
hsa-miR-6824-5p, hsa-miR-6825-5p, hsa-miR-6826-5p, hsa-miR-6827-5p, hsa-miR-6828-3p, hsa-miR-6831-5p, hsa-miR-6832-3p, hsa-miR-6832-5p, hsa-miR-6833-3p, hsa-miR-6841-5p, hsa-miR-6842-3p, hsa-miR-6842-5p, hsa-miR-6846-3p, hsa-miR-6846-5p, hsa-miR-6847-5p, hsa-miR-6848-5p, hsa-miR-6851-5p, hsa-miR-6853-3p, hsa-miR-6854-5p, hsa-miR-6855-5p, hsa-miR-6858-5p, hsa-miR-6862-3p, hsa-miR-6864-3p, hsa-miR-6865-5p, hsa-miR-6866-5p,
hsa-miR-6867-3p, hsa-miR-6867-5p, hsa-miR-6870-5p, hsa-miR-6873-5p, hsa-miR-6874-5p, hsa-miR-6875-3p, hsa-miR-6878-5p, hsa-miR-6879-5p, hsa-miR-6880-5p, hsa-miR-6882-3p, hsa-miR-6883-5p, hsa-miR-6884-5p, hsa-miR-6885-5p, hsa-miR-6886-3p, hsa-miR-6887-3p, hsa-miR-6887-5p, hsa-miR-6892-3p, hsa-miR-6893-3p, hsa-miR-7-1-3p, hsa-miR-7-2-3p, hsa-miR-7-5p, hsa-miR-708-5p, hsa-miR-7106-3p, hsa-miR-7107-3p, hsa-miR-7109-5p,
hsa-miR-7110-5p, hsa-miR-7111-5p, hsa-miR-7113-3p, hsa-miR-7151-3p, hsa-miR-7151-5p, hsa-miR-7157-5p, hsa-miR-7162-3p, hsa-miR-7162-5p, hsa-miR-718, hsa-miR-744-3p, hsa-miR-744-5p, hsa-miR-759, hsa-miR-762, hsa-miR-767-3p, hsa-miR-7703, hsa-miR-7704, hsa-miR-7843-5p, hsa-miR-7850-5p, hsa-miR-7852-3p, hsa-miR-7853-5p, hsa-miR-7856-5p, hsa-miR-7974, hsa-miR-802, hsa-miR-8060, hsa-miR-8065,
hsa-miR-8078, hsa-miR-8085, hsa-miR-8086, hsa-miR-8089, hsa-miR-8485, hsa-miR-873-3p, hsa-miR-874-3p, hsa-miR-874-5p, hsa-miR-877-3p, hsa-miR-877-5p, hsa-miR-889-5p, hsa-miR-892c-3p, hsa-miR-892c-5p, hsa-miR-9-5p, hsa-miR-92a-1-5p, hsa-miR-92a-2-5p, hsa-miR-92a-3p, hsa-miR-92b-3p, hsa-miR-93-5p, hsa-miR-935, hsa-miR-938, hsa-miR-939-5p, hsa-miR-942-3p, hsa-miR-942-5p, hsa-miR-95-3p,
hsa-miR-96-5p, hsa-miR-98-3p, hsa-miR-98-5p

microRNA set: negative regulation of cyclin-dependent protein serine/threonine kinase activity (GO:0045736)
